# Glomerular basement membrane wrinkling

Organism: Homo sapiens
Source: Human Phenotype Ontology gene annotations

Irregular folding of the glomerular basement membrane with an intact lamina densa.

Genes with this phenotype in their diseases (1):
- APOA4 (apolipoprotein A4): autosomal dominant tubulointerstitial kidney disease 6 (OMIM:621106, 2/3)

Identifier: HP:0033289
Parent terms: is a Abnormal glomerular basement membrane morphology
